Cell type: T cell, Subcutaneous adipose tissue
Species: Mus musculus
Database: CellMarker 2.0
Cell Ontology: CL:0000084
Papers: Asc-1 regulates white versus beige adipocyte fate in a subcutaneous stromal cell population. Nature communications 2021 (PMID 33707431)
Tissue: Subcutaneous adipose tissue
Condition: normal

Marker genes (2):
- Cd3d (CD3 antigen, delta polypeptide): experiment (PMID 33707431)
- Cd3g (CD3 antigen, gamma polypeptide): experiment (PMID 33707431)
